Organism: Schizosaccharomyces pombe
Source: Gene Ontology annotations
Aspect: biological process
Evidence codes: IEA electronic annotation

Genes annotated directly (1):
- xks1 (xylulose kinase): involved in, IEA

Further genes annotated to more specific terms (4):
dhd1, SPOM_SPAC26F1.07, SPOM_SPAC2F3.05C, SPOM_SPAP32A8.02

GO term: D-xylose metabolic process
The chemical reactions and pathways involving D-xylose, a naturally occurring plant polysaccharide.
Identifier: GO:0042732
Synonyms: D-xylose metabolism
Parent terms: is a pentose metabolic process
Child terms with annotated genes: D-xylose catabolic process (4)
